Organism: Mus musculus
Source: CellMarker 2.0
Tissue: Embryo
Condition: normal

Marker genes (4):
- Nkx2-1 (NK2 homeobox 1): experiment (PMID 30787437)
- Olig2 (oligodendrocyte transcription factor 2): experiment (PMID 30787437)
- Slc17a6 (solute carrier family 17 (sodium-dependent inorganic phosphate cotransporter), member 6): experiment (PMID 30787437)
- Sox1 (SRY (sex determining region Y)-box 1): experiment (PMID 30787437)

Cell type: Oligodendrocyte progenitor cell, Embryo
Cell Ontology: CL:0002453
Papers: The single-cell transcriptional landscape of mammalian organogenesis. Nature 2019 (PMID 30787437)
